Disease: congenital chylothorax
Species: Danio rerio
Database: Alliance of Genome Resources disease annotations
Description: A pleural disease characterized by the accumulation of chyle within the pleural space leading to respiratory distress, malnutrition and immunological compromise, either immediately after birth or within the first few weeks of life.
Identifier: DOID:0060646
Synonyms: congenital hydrothorax
Parent terms: is a physical disorder; is a Chylothorax
Evidence codes: IEA electronic annotation

Associated genes (2):
- elk3 (ETS transcription factor ELK3): implicated via orthology, IEA based on Elk3 (Mmu)
- itga9 (integrin subunit alpha 9): implicated via orthology, IEA based on Itga9 (Mmu)
